Gene list: Hepatitis B
Species: Homo sapiens
Database: Harmonizome dataset dbGAP Gene-Trait Associations
Description: A viral infectious disease that results_in inflammation located_in liver, has_material_basis_in Hepatitis B virus, which is transmitted_by sexual contact, transmitted_by blood transfusions, and transmitted_by fomites like needles or syringes. The infection has_symptom fever, has_symptom fatigue, has_symptom loss of appetite, has_symptom nausea, has_symptom vomiting, has_symptom abdominal pain, has_symptom clay-colored bowel movements, has_symptom joint pain, and has_symptom jaundice. (Human Disease Ontology, DOID_2043)
Set type: trait
Association: gene-trait associations curated from genetic association studies
Measurement: genetic association by data aggregation from genome-wide association and other genetic association studies

Genes (2):
- HLA-DPB1 (major histocompatibility complex, class II, DP beta 1)
- GRIN2A (glutamate ionotropic receptor NMDA type subunit 2A)
